Organism: Sus scrofa
Source: miEAA, miRBase Seed family mature

microRNAs (2):
- ssc-miR-1271-5p
- ssc-miR-96-5p

microRNA set: UUGGCAC
